Organism: Saccharomyces cerevisiae S288C
Source: Gene Ontology annotations
Aspect: molecular function
Evidence codes: IBA biological aspect of ancestor; IDA direct assay; IPI physical interaction

Genes annotated directly (6):
- MCM4 (MCM DNA helicase complex subunit MCM4): contributes to, IDA PMID:13679365
- MCM6 (MCM DNA helicase complex subunit MCM6): contributes to, IDA PMID:13679365
- MCM7 (DNA replication licensing factor MCM7): contributes to, IDA PMID:13679365
- MPH1 (3'-5' DNA helicase): enables, IBA
- RAD5 (DNA helicase RAD5): enables, IDA PMID:17936713
- SGS1 (ATP-dependent DNA helicase SGS1): enables, IBA

Complexes and other annotated entities (1):
- RecQ helicase-Topo III complex: enables, IPI PMID:22885009

GO term: four-way junction helicase activity
Unwinding a DNA helix of DNA containing four-way junctions, including Holliday junctions, driven by ATP hydrolysis.
Identifier: GO:0009378
Synonyms: ATP-dependent four-way junction DNA helicase activity; ATP-dependent four-way junction helicase activity
Parent terms: is a DNA helicase activity
